GO term: L-aspartate N-acetyltransferase activity
Species: Mus musculus
Database: Gene Ontology annotations
Description: Catalysis of the reaction: L-aspartate + acetyl-CoA = N-acetyl-L-aspartate + CoA + H+.
Identifier: GO:0017188
Synonyms: acetyl-CoA:L-aspartate N-acetyltransferase activity; aspartate N-acetyltransferase activity
Parent terms: is a L-amino-acid N-acetyltransferase activity
Aspect: molecular function
Evidence codes: IBA biological aspect of ancestor; IDA direct assay; IEA electronic annotation; IMP mutant phenotype; ISO sequence orthology

Genes annotated directly (1):
- Nat8l (N-acetyltransferase 8-like): enables, IDA PMID:19807691; IDA PMID:20385109; IDA (occurs in mitochondrial matrix) PMID:20385109; IDA PMID:20643647; 6 more
